response to photoperiod, blue light
Drosophila melanogaster, Gene Ontology annotations

Any process that results in a change in state or activity of a cell or an organism (in terms of movement, secretion, enzyme production, gene expression, etc.) as a result of the detection of a blue light photoperiod stimulus. Blue light is electromagnetic radiation with a wavelength of between 440 and 500nm.

Identifier: GO:0009906
Parent terms: is a response to blue light; is a photoperiodism
Aspect: biological process
Evidence codes: IMP mutant phenotype

Genes annotated directly (1):
- Rh7 (Rhodopsin 7): involved in, IMP PMID:28840790
